GO term: protein autophosphorylation
Species: Homo sapiens
Database: Gene Ontology annotations
Description: The phosphorylation by a protein of one or more of its own amino acid residues (cis-autophosphorylation), or residues on an identical protein (trans-autophosphorylation).
Identifier: GO:0046777
Synonyms: protein amino acid autophosphorylation
Parent terms: is a protein phosphorylation
Child terms with annotated genes: peptidyl-serine autophosphorylation (4); peptidyl-tyrosine autophosphorylation (10)
Aspect: biological process
Evidence codes: IDA direct assay; IMP mutant phenotype; ISS sequence or structural similarity; TAS traceable author statement

Genes annotated directly (83):
- ACVR1B (activin A receptor type 1B): involved in, IDA PMID:18039968
- ALK (ALK receptor tyrosine kinase): acts upstream of or within, IDA PMID:9174053 | involved in, TAS PMID:19459784; IDA PMID:9174053
- ATM (ATM serine/threonine kinase): involved in, IMP PMID:27664052
- AURKA (aurora kinase A): involved in, TAS PMID:19774610
- CAMK2B (calcium/calmodulin dependent protein kinase II beta): involved in, IDA PMID:18817731
- CAMKK2 (calcium/calmodulin dependent protein kinase kinase 2): involved in, IDA PMID:11395482
- CHEK2 (checkpoint kinase 2): involved in, IDA PMID:16794575; IDA PMID:18644861
- CSF1R (colony stimulating factor 1 receptor): involved in, IDA PMID:20504948
- DAPK1 (death associated protein kinase 1): involved in, IDA PMID:10629061; IDA PMID:12730201; TAS PMID:16756490
- DAPK2 (death associated protein kinase 2): involved in, TAS PMID:16756490
- DAPK3 (death associated protein kinase 3): involved in, TAS PMID:16756490; IDA PMID:18239682
- DDR1 (discoidin domain receptor tyrosine kinase 1): involved in, IDA PMID:9659899
- DDR2 (discoidin domain receptor tyrosine kinase 2): involved in, IDA PMID:16186108
- EEF2K (eukaryotic elongation factor 2 kinase): involved in, IDA PMID:23184662; IDA PMID:9144159
- EPHB1 (EPH receptor B1): involved in, IDA PMID:18034775
- ERBB4 (erb-b2 receptor tyrosine kinase 4): involved in, IDA PMID:18334220
- FER (FER tyrosine kinase): involved in, IDA PMID:7623846
- FES (FES proto-oncogene, tyrosine kinase): involved in, IDA PMID:7687763
- FGFR1 (fibroblast growth factor receptor 1): involved in, IDA PMID:8622701
- FGFR2 (fibroblast growth factor receptor 2): involved in, IDA PMID:15629145
- FGFR4 (fibroblast growth factor receptor 4): involved in, IDA PMID:20798051
- FGR (FGR proto-oncogene, Src family tyrosine kinase): involved in, IDA PMID:2181286; IDA PMID:8327512
- FLT1 (fms related receptor tyrosine kinase 1): involved in, IDA PMID:11513746; IDA PMID:9299537
- FLT3 (fms related receptor tyrosine kinase 3): involved in, TAS PMID:19549778
- FLT4 (fms related receptor tyrosine kinase 4): involved in, IDA PMID:23878260; IDA PMID:7675451; IDA PMID:9435229
- GSK3B (glycogen synthase kinase 3 beta): involved in, IDA PMID:23184662
- HCK (HCK proto-oncogene, Src family tyrosine kinase): involved in, IMP PMID:10092522
- HTATIP2 (HIV-1 Tat interactive protein 2): acts upstream of or within, IDA PMID:10698937
- IGF1R (insulin like growth factor 1 receptor): involved in, IDA PMID:11162456; IDA PMID:1846292; IDA PMID:7679099
- INSR (insulin receptor): involved in, IMP PMID:7537849
- IRAK1 (interleukin 1 receptor associated kinase 1): acts upstream of or within, IDA PMID:12054681
- KDR (kinase insert domain receptor): involved in, IDA PMID:10037737; IDA PMID:10102632; IDA PMID:19033661
- KIT (KIT proto-oncogene, receptor tyrosine kinase): involved in, IDA PMID:21640708
- LMTK2 (lemur tail kinase 2): involved in, IDA PMID:12393858
- LRRK2 (leucine rich repeat kinase 2): involved in, IDA PMID:16269541; IDA PMID:16321986; IMP PMID:16980962; IDA PMID:17200152; 1 more
- LYN (LYN proto-oncogene, Src family tyrosine kinase): involved in, IDA PMID:7682714
- MAK (male germ cell associated kinase): involved in, IMP PMID:21986944
- MAP3K20 (mitogen-activated protein kinase kinase kinase 20): involved in, IDA PMID:12220515; IDA PMID:32289254
- MAP3K3 (mitogen-activated protein kinase kinase kinase 3): acts upstream of or within, IDA PMID:15001576
- MAP3K9 (mitogen-activated protein kinase kinase kinase 9): involved in, IDA PMID:15610029
- MAP4K1 (mitogen-activated protein kinase kinase kinase kinase 1): involved in, IDA PMID:24362026; IDA PMID:8824585
- MAPK15 (mitogen-activated protein kinase 15): involved in, IDA PMID:11875070
- MAPKAPK5 (MAPK activated protein kinase 5): involved in, IDA PMID:21329882
- MELK (maternal embryonic leucine zipper kinase): involved in, IDA PMID:16216881
- MINK1 (misshapen like kinase 1): involved in, IDA PMID:15469942
- MYLK2 (myosin light chain kinase 2): involved in, IDA PMID:21556048
- MYO3A (myosin IIIA): involved in, IDA PMID:12672820
- NEK6 (NIMA related kinase 6): involved in, IDA PMID:14563848; IDA PMID:20873783
- NTRK1 (neurotrophic receptor tyrosine kinase 1): involved in, IDA PMID:15488758
- OXSR1 (oxidative stress responsive kinase 1): involved in, IDA PMID:22052202
- PAK2 (p21 (RAC1) activated kinase 2): acts upstream of or within, IDA PMID:11805089
- PASK (PAS domain containing serine/threonine kinase): involved in, IDA PMID:20943661; IDA PMID:21418524
- PDGFRA (platelet derived growth factor receptor alpha): involved in, IDA PMID:8188664
- PDGFRB (platelet derived growth factor receptor beta): involved in, IDA PMID:2850496
- PDPK1 (3-phosphoinositide dependent protein kinase 1): involved in, TAS PMID:15209375
- PEAK1 (pseudopodium enriched atypical kinase 1): involved in, IDA PMID:20534451
- PRKD1 (protein kinase D1): involved in, IDA PMID:24623306
- PRKX (protein kinase cAMP-dependent X-linked catalytic subunit): involved in, IDA PMID:10026146; IDA PMID:16491121
- PTK2B (protein tyrosine kinase 2 beta): involved in, TAS PMID:8849729
- PTK6 (protein tyrosine kinase 6): involved in, IMP PMID:12121988
- SIK1 (salt inducible kinase 1): involved in, IDA PMID:18348280
- SIK2 (salt inducible kinase 2): involved in, IDA PMID:18348280
- SLK (STE20 like kinase): involved in, IDA PMID:18239682
- SMG1 (SMG1 nonsense mediated mRNA decay associated PI3K related kinase): involved in, IDA PMID:11331269; IDA PMID:11544179
- STK10 (serine/threonine kinase 10): involved in, IDA PMID:12639966; IDA PMID:18239682
- STK11 (serine/threonine kinase 11): involved in, IDA PMID:11430832
- STK16 (serine/threonine kinase 16): involved in, IDA PMID:18184589
- STK24 (serine/threonine kinase 24): involved in, IDA PMID:17046825; IDA PMID:17657516; IMP PMID:27807006
- STK25 (serine/threonine kinase 25): involved in, IDA PMID:17657516
- STK26 (serine/threonine kinase 26): involved in, IMP PMID:27807006
- STK39 (serine/threonine kinase 39): involved in, IMP PMID:10980603; ISS
- STK4 (serine/threonine kinase 4): acts upstream of or within, IDA PMID:11805089
- TAF1 (TATA-box binding protein associated factor 1): involved in, TAS PMID:15053879
- TNIK (TRAF2 and NCK interacting kinase): involved in, IDA PMID:10521462; IDA PMID:15342639
- TNK1 (tyrosine kinase non receptor 1): involved in, IDA PMID:10873601
- TSSK2 (testis specific serine kinase 2): involved in, IDA PMID:20729278
- TXK (TXK tyrosine kinase): involved in, IDA PMID:12081135; IDA PMID:17177976
- ULK1 (unc-51 like autophagy activating kinase 1): involved in, IDA PMID:18936157
- ULK2 (unc-51 like autophagy activating kinase 2): involved in, IDA PMID:18936157
- ULK3 (unc-51 like kinase 3): involved in, IDA PMID:19878745; IDA PMID:20643644
- VRK1 (VRK serine/threonine kinase 1): involved in, IDA PMID:21543316
- VRK2 (VRK serine/threonine kinase 2): involved in, IDA PMID:14645249; IDA PMID:16704422
- WNK2 (WNK lysine deficient protein kinase 2): involved in, IDA PMID:17667937

Genes annotated directly: involved in, ISS (11):
CLK2, DYRK1A, EIF2AK1, EIF2AK4, JAK2, MAP3K12, MARK2, MEX3B, NTRK2, STK17B, STK33

Further genes annotated to more specific terms (7):
- LTK (leukocyte receptor tyrosine kinase)
- MAP2K2 (mitogen-activated protein kinase kinase 2)
- MAPK3 (mitogen-activated protein kinase 3)
- PDGFA (platelet derived growth factor subunit A)
- PIKFYVE (phosphoinositide kinase, FYVE-type zinc finger containing)
- SRMS (src-related kinase lacking C-terminal regulatory tyrosine and N-terminal myristylation sites)
- TNNI3K (TNNI3 interacting kinase)
